PMC5593157-supp Mcs.A000778 Supplemental Table1.xlsx-236 Genes Coding exons-ABL1 ABL1
Homo sapiens, Enrichr library Rummagene kinases

Study: PMC5593157
Set type: gene sets mined from supplementary tables of open-access papers
Resource: https://rummagene.com/

Genes (29):
BRCA2, ARID1A, AR, ATRX, BLM, ARID2, AKT1, BCOR, BRCA1, BRAF, ALK, AKT2, APC, ATR, ASXL1, BCL2L2, AURKA, ATM, ARFRP1, ARAF, BCORL1, BRIP1, BCL2, AXL, AURKB,
BARD1, BCL6, AKT3, BAP1
